DNAJC24
Homo sapiens, miEAA, miRTarBase mature

microRNAs (36):
hsa-miR-1255b-5p, hsa-miR-3689c, hsa-miR-619-3p, hsa-miR-625-5p, hsa-miR-3165, hsa-miR-30b-3p, hsa-miR-6880-5p, hsa-miR-3689b-3p, hsa-miR-7106-5p, hsa-miR-4728-5p, hsa-miR-8071, hsa-miR-4296, hsa-miR-1273h-5p, hsa-miR-4654, hsa-miR-6785-5p, hsa-miR-4769-5p, hsa-miR-6794-5p, hsa-miR-3675-3p, hsa-miR-6799-5p, hsa-miR-6780a-5p, hsa-miR-4684-5p, hsa-miR-4322, hsa-miR-6778-5p, hsa-miR-6759-5p, hsa-miR-490-3p,
hsa-miR-6744-5p, hsa-miR-1233-5p, hsa-miR-1255a, hsa-miR-4265, hsa-miR-6883-5p, hsa-miR-6796-5p, hsa-miR-4716-3p, hsa-miR-3689a-3p, hsa-miR-149-3p, hsa-miR-4648, hsa-miR-6779-5p
